# cell migration involved in vasculogenesis

Organism: Homo sapiens
Source: Gene Ontology annotations
Aspect: biological process
Evidence codes: IEA electronic annotation; ISS sequence or structural similarity

The orderly movement of a cell from one site to another that will contribute to the differentiation of an endothelial cell that will form de novo blood vessels and tubes.

Genes annotated directly (2):
- PDGFRB (platelet derived growth factor receptor beta): involved in, ISS; IEA
- RTN4 (reticulon 4): involved in, ISS

Further genes annotated to more specific terms (2):
MIR1-1, TBX5

Identifier: GO:0035441
Parent terms: is a cell migration; part of vasculogenesis
Child terms with annotated genes: cell migration involved in coronary vasculogenesis (2)
